Set: Cartilage Diseases
Species: Homo sapiens
Database: Enrichr library DisGeNET
Set type: genes associated with a disease
Resource: https://www.disgenet.org

Genes (12):
- ARSL (arylsulfatase L)
- COL10A1 (collagen type X alpha 1 chain)
- COL11A2 (collagen type XI alpha 2 chain)
- COL2A1 (collagen type II alpha 1 chain)
- COMP (cartilage oligomeric matrix protein)
- EDN1 (endothelin 1)
- FGF14 (fibroblast growth factor 14)
- GATA2 (GATA binding protein 2)
- IL10 (interleukin 10)
- MMP3 (matrix metallopeptidase 3)
- NPPC (natriuretic peptide C)
- WWP2 (WW domain containing E3 ubiquitin protein ligase 2)
